Organism: Homo sapiens
Source: Harmonizome dataset Reactome Pathways 2024
Set type: pathway
Association: protein-pathway associations from curated pathways
Measurement: association by literature curation

Genes (14):
- CSNK2A1 (casein kinase 2 alpha 1)
- CSNK2A2 (casein kinase 2 alpha 2)
- CSNK2B (casein kinase 2 beta)
- FURIN (furin, paired basic amino acid cleaving enzyme)
- OCA2 (OCA2 melanosomal transmembrane protein)
- PPP1CA (protein phosphatase 1 catalytic subunit alpha)
- PPP1CB (protein phosphatase 1 catalytic subunit beta)
- PPP1CC (protein phosphatase 1 catalytic subunit gamma)
- SEC11A (SEC11 homolog A, signal peptidase complex subunit)
- SEC11C (SEC11 homolog C, signal peptidase complex subunit)
- SPCS1 (signal peptidase complex subunit 1)
- SPCS2 (signal peptidase complex subunit 2)
- SPCS3 (signal peptidase complex subunit 3)
- XPO1 (exportin 1)

Set: Maturation of hRSV A proteins
Link: https://reactome.org/PathwayBrowser/#/R-HSA-9828806
